Organism: Mus musculus
Source: miEAA, GO Annotations indirect mature

microRNAs (8):
mmu-miR-142a-5p, mmu-miR-19b-3p, mmu-miR-340-5p, mmu-miR-1971, mmu-miR-33-5p, mmu-let-7b-5p, mmu-miR-24-3p, mmu-miR-1981-5p

microRNA set: ABC-type sterol transporter activity (GO:0034041)
